# abnormal olfactory bulb interneuron morphology

Organism: Mus musculus
Source: Mouse Genome Informatics, Mammalian Phenotype annotations of single-gene genotypes

any structural anomaly of the group of neurons residing in the olfactory bulb that serve to process and refine signals arising from olfactory sensory neurons

Genes whose perturbation gives this phenotype (3):
- Olig1 (oligodendrocyte transcription factor 1): Olig1<tm1(cre)Rth>/Olig1<tm1(cre)Rth> PMID:24507192
- Plxnb2 (plexin B2): Plxnb2<tm1Matl>/Plxnb2<tm1Matl> PMID:23175841
- Tbr1 (T-box brain transcription factor 1): Tbr1<tm1Jlr>/Tbr1<tm1Jlr> PMID:9883721

Further genes annotated to more specific terms (4):
Rora, Cnga3, Gucy2d, Dlx5

Identifier: MP:0009941
Parent terms: is a abnormal olfactory bulb morphology; is a abnormal sensory neuron morphology
Child terms with annotated genes: abnormal olfactory bulb granule cell morphology (3); abnormal olfactory bulb periglomerular cell morphology (4)
